Structure: adult olfactory receptor neuron Or71a
Species: Drosophila melanogaster
Database: Alliance of Genome Resources curated wild-type expression
Description: Adult olfactory receptor neuron (ORN) that expresses Or71a (Benton et al., 2025). Its dendrite transduces signals from maxillary palp basiconic sensillum pb1 and it responds to ethylphenols (Benton et al., 2025). It innervates antennal lobe glomerulus VC2, bilaterally (Benton et al., 2025). It expresses sNPF (Carlsson et al., 2010). It develops from an Nba precursor (Benton et al., 2025). There are approximately 11-15 of these on each side (Grabe et al., 2016; Benton et al., 2025).
Identifier: FBbt:00067041
Synonyms: adult ORN Or71a; odorant receptor neuron Or71a; ORN (Or71a); ORN pb1B; ORN_VC2
Parent terms: is a adult antennal olfactory receptor neuron; is a maxillary palp olfactory receptor neuron; is a sNPF neuron; is a bilateral antennal lobe receptor neuron; is a adult neurosecretory neuron; is a adult peptidergic neuron

Genes expressed here (2):
- Or71a (Odorant receptor 71a): (adult stage, RNA in situ) PMID:16139208; (adult stage, in situ reporter) PMID:17220884; 1 more
- pdm3 (pou domain motif 3): (adult stage, immunohistochemistry) PMID:18614681
